Gene list: PMC4904359-12915 2016 267 MOESM12 ESM.xlsx-ARGFX UP-All Significantly Up Regulated Genes Determined By DESeq2 Fold Change Greater Than 1 25 Going Up To An FPKM Of At Least 2
Species: Homo sapiens
Database: Enrichr library Rummagene signatures
Study: PMC4904359
Set type: gene sets mined from supplementary tables of open-access papers
Resource: https://rummagene.com/

Labelled up (525):
NEDD4L ALPK2 TNFRSF10D PLOD2 PTGS2 PTGDS NUPR1 COL4A2 MSC SCG5 SIPA1L1 DDIT3 HDAC11 GADD45B DNER PLEKHO1 LTK ESM1 IL6 CXCL10 EIF1B IL33R DPYSL4 CXCL5 ETV3
PTPRN IL27RA PCF11 TGIF1 LRRC37A2 ZBTB2 PPP1R15A ANGPTL4 CYGB NMB OLAH PMEPA1 PHF10 H2AC4 FNDC4 POU2F2 PLA2G4C HSPA1A LMCD1 B4GALT1 ZC3H12C TLNRD1 SDCBP NRG1 MEF2C
LSMEM1 IER2 NFKBIB FOXF1 TSC22D3 ENC1 ADM ALDH2 SOCS2 SEC14L2 TGFBI STAT5A TXNIP RSRC2 METTL25B C3 IFIT3 CES1 RHBDD2 RELB JUNB NR1D1 SLC1A4 TSC22D1 PXDN
CRTC2 IGSF8 CDKN1B PLIN2 H3-5 NINJ1 DHX58 MAFF MT1X BTN2A1 SLC16A6 AOPEP DDIT4 MSX2 SLC16A3 A4GALT TIMP3 ZC3H12A CAB39L ZMYM5 ZNF574 CEBPD RNF44 SCARF2 UBC
FOS IFITM10 COL5A3 CSF1 BMP2 NFKBIZ MAFB TFPI2 H3-3A FTH1 TNFAIP6 ULBP3 IRF2BP1 CCL2 CHAC1 PDPN YRDC SPON2 GREM1 BMP6 NAIF1 SNPH COMP MED26 RIPK2
SPRY4 PPP1R3C SLC6A9 SLC1A3 H2BC5 SLAMF8 RENBP BEX1 IGFBP4 MMP19 GPR153 GPNMB PHLDA1 DUSP16 ABTB1 LRRC37A SLU7 ZNF670 MCAM ZNF136 FBRS IRAK2 GDNF CACTIN ALDH1A3
PID1 IGFBP7 CRISPLD2 TLE4 SUSD6 ETS2 SLC22A17 GSTO2 IL11 PLEK2 IFI30 ID2 BCAS3 GXYLT2 SMAD7 SUSD3 FLCN FBLN5 GBP2 TUFT1 DYRK1B CRYAB SERPING1 SDCBP2 BEND7
COL15A1 KCTD11 PTPRU LBH NAA60 ZNF408 CHMP1B APOBEC3D IER5L COL4A1 ZFP36L1 SELPLG MDK CPT1B RORA GDF15 COL7A1 ISLR ZNF469 IER3 LIF STC2 ZBTB5 MAP1LC3A RHBDF2
ZNF580 BTN2A3P BEST1 SHISA4 DEPP1 SLC9A1 ATF3 HSPA1B NR4A2 GABARAPL1 IL1R2 ZHX2 UBALD1 FURIN MEDAG CCN5 NR4A1 CXCL11 CRELD1 MCOLN1 CLU EREG IFIT2 IL15 NFIL3
GEM TGFB1 TOM1 APOBEC3H ZBTB49 PSD IL1A PMAIP1 GAS1 RCAN1 SETDB2 CD82 RAMP1 AKIRIN2 ZNF217 APOBEC3G SERPINB10 FYN RND3 PRDM1 PRDM8 UPP1 CEMIP ZSWIM4 SQSTM1
TNFRSF10C ADM2 CXCL1 TMEM132B MYLIP CSF3 LYPD5 TNIP1 SLC12A7 CES1P1 CXCL6 SEZ6L2 RBM24 TIMP1 CSRNP1 HTRA3 ZBTB34 HBEGF CH25H RCE1 GPX3 ADCK1 CYP1B1 TMEM59L JUN
STXBP2 HBP1 LRRC32 KCNG1 HIVEP1 ACTN2 PRELP H1-10 OASL RASD1 FOSL2 TNFRSF10A ACP5 FBXO32 CCL7 BEX2 CXCL3 HTRA1 SPATA2 RIPOR2 BCL6 TPM1 FGF7 DKK3 CD274
RRAD IL24 SMOX ARRDC2 MT2A CBLB CABLES1 PPM1D NFKB2 CXCL2 FMOD TBX21 TTLL7 ZFP36 SKIL CDKN2A SLC43A2 ANKRD10 IGF1R WLS HSD17B2 APOBEC3F NECTIN2 ICAM1 MMP14
SDC4 ULBP2 MAPK11 ARRDC3 SNAI1 CCN2 ISG20 LRRC37B ZFAND2A GABARAPL3 CTSS GPR68 CCL20 SERPINE2 TAP1 CXCL12 SLC41A2 RGCC ARHGAP26 SYNE1 NPAS2 RASA4B ZNF385A PAPPA BHLHE40
NPFFR2 TRIM26 KLHL24 IGFBP2 ULBP1 ADAMTS4 STX5 ARHGAP31 VAMP1 PDE4B CYP26B1 MMP10 FAM107B CDKN2B ISYNA1 ICAM5 ATOH8 DUSP6 H2BC13 SAA2 TUBB3 IFRD1 TMEM100 HIVEP2 PFKFB3
ZEB2 PIM1 ATP13A2 MGP JDP2 FICD HMOX1 PDK4 FOXC1 LRRC37A3 WTIP TMEM132A CPE SERPINB9 KLF5 ITPRIP FRMD4A ZNF317 AREG ERRFI1 KLF11 H1-2 P4HA3 HSPB7 CD7
ZBTB10 ARSG DUSP1 PLXNC1 HCN2 KRABD5 PRRX2 ID3 NTN4 GFPT2 NDRG1 CIART SUSD2 PTGES AOC2 SERPINB2 CYP7B1 LIMD2 ITGB3 IRF1 DSP SFRP2 BMP1 CXCL16 ITPKA
SERTAD1 SAT1 SAA1 GNAI1 CRLF1 SCUBE3 PLPP4 GREM2 MMP3 GGT5 SERINC2 CTH DLX2 ZNF436 C1QTNF1 SLC3A2 SEMA4B ABCC3 H2AC8 ING1 SPINDOC MLF1 APOBEC3B TENT5A BGN
IRF7 G0S2 GPRC5A VGF HS3ST2 LY6K SOD2 BCL3 IL7R FOXO1 ID1 APBA3 ZNF513 CLCF1 ERN1 HEY1 PLAU PENK TLE1 BAMBI TCIM SPHK1 TMEM106A GBP3 ZNF124
NFKBIA S1PR3 TBC1D19 HAGH ZNF267 HGF SLC25A25 KBTBD8 RYBP BTN2A2 ELFN1 SERPINH1 IGFBP6 IGFBP3 VMP1 IFNB1 TYMP DCN CLK3 GPX4 STMN3 S1PR1 TNFRSF10B FZD8 TLR2
ANTXR1 ANGPTL2 TNFAIP2 VEGFA NOCT SHOX2 TBC1D10A IL33 CHST11 STARD10 PFKFB4 RHOB INHBA RASA4 KDM6B TRIM47 PPP1R14C HSPB8 DNAJA4 TNFAIP3 TESK1 ETS1 APOE WNT5A GBP1
